Organism: Rattus norvegicus
Source: Gene Ontology annotations
Aspect: biological process
Evidence codes: IBA biological aspect of ancestor; ISO sequence orthology; ISS sequence or structural similarity

Genes annotated directly (4):
- Sptbn4 (spectrin, beta, non-erythrocytic 4): acts upstream of or within, ISO | involved in, IBA
- Kifbp (kinesin family binding protein): involved in, IBA
- Mycbp2 (MYC binding protein 2): acts upstream of or within, ISO | involved in, ISO
- Ephb1 (Eph receptor B1): acts upstream of or within, ISO | involved in, ISS

Genes annotated directly: acts upstream of or within, ISO (8):
- Bhlhe22 (basic helix-loop-helix family, member e22)
- Chrnb2 (cholinergic receptor nicotinic beta 2 subunit)
- Dclk1 (doublecortin-like kinase 1)
- Dcx (doublecortin)
- Ephb2 (Eph receptor B2)
- Ephb3 (Eph receptor B3)
- Nr4a2 (nuclear receptor subfamily 4, group A, member 2)
- Prdm8 (PR/SET domain 8)

Further genes annotated to more specific terms (19):
Adarb1, Cdh11, Dcc, Draxin, Epha4, Fbxo45, Gli2, Nfib, Nin, Nr2e1, Pafah1b1, Plxna4, Scn1b, Slit2, Spg11, Szt2, Tsku, Wdr47, Zeb2

GO term: central nervous system projection neuron axonogenesis
Generation of a long process of a CNS neuron, that carries efferent (outgoing) action potentials from the cell body towards target cells in a different central nervous system region.
Identifier: GO:0021952
Parent terms: is a central nervous system neuron axonogenesis
Child terms with annotated genes: corpus callosum morphogenesis (7); corticospinal tract morphogenesis (10); anterior commissure morphogenesis (8); spinal cord ventral commissure morphogenesis (3)
